Organism: Homo sapiens
Source: Harmonizome dataset GWASdb SNP-Disease Associations
Set type: disease
Association: gene-disease associations by manual GWAS curation
Measurement: genetic association by data aggregation from genome-wide association and other genetic association studies

Genes (24):
- TNFRSF13B (TNF receptor superfamily member 13B)
- NPRL3 (NPR3 like, GATOR1 complex subunit)
- LUC7L (LUC7 like)
- TMPRSS6 (transmembrane serine protease 6)
- MPP1 (MAGUK p55 scaffold protein 1)
- EHMT2 (euchromatic histone lysine methyltransferase 2)
- PRRC2A (proline rich coiled-coil 2A)
- GPANK1 (G-patch domain and ankyrin repeats 1)
- WHR1 (winged helix repair factor 1)
- FADS1 (fatty acid desaturase 1)
- GPC5 (glypican 5)
- HFE (homeostatic iron regulator)
- ELMO1 (engulfment and cell motility 1)
- SLC36A1 (solute carrier family 36 member 1)
- PLEKHA7 (pleckstrin homology domain containing A7)
- GALNT2 (polypeptide N-acetylgalactosaminyltransferase 2)
- SLC31A1 (solute carrier family 31 member 1)
- PNOC (prepronociceptin)
- TP53 (tumor protein p53)
- CARD11 (caspase recruitment domain family member 11)
- CCSER1 (coiled-coil serine rich protein 1)
- SENP3 (SUMO specific peptidase 3)
- HLA-DPB1 (major histocompatibility complex, class II, DP beta 1)
- ANKRD6 (ankyrin repeat domain 6)

Gene set: nephrosis
Link: http://jjwanglab.org/gwasdb/gwasdb2/gwasdb2/go_trait/DOID:2527
